Gene list: regulation of Rho protein signal transduction (GO:0035023)
Species: Caenorhabditis elegans
Database: WormEnrichr library GO Biological Process GeneRIF Predicted zscore
Set type: genes predicted for the term from their co-expression with genes already linked to it

Genes (200):
abts-3, adm-2, aex-3, apa-2, B0198.3, bam-2, bug-1, C03H5.6, C24A8.6, C29H12.6, C35E7.2, cam-1, camt-1, ccb-1, cdka-1, cest-19, cfi-1, cha-1, che-12, che-3, che-7, ckr-2, cls-3, cpna-5, csk-1,
ctbp-1, daf-1, daf-19, daf-3, daf-5, ddr-2, dep-1, dgk-1, dgk-3, dgk-5, DH11.5, dip-2, dkf-2, dmsr-8, dop-5, dpy-21, dyn-1, egl-10, egl-19, egl-2, egl-27, egl-30, ehs-1, exc-7, F07C6.4,
F10E7.9, F25F8.1, F26F12.3, F28C1.3, F28E10.1, F32B5.7, F33G12.6, F54C8.6, F54E4.3, fmil-1, frm-3, frm-8, gar-2, gbb-1, glc-3, gogo-1, gpa-7, gpb-1, gpcp-1, grk-1, H10E21.5, hda-4, hif-1, hlh-30, ida-1,
ilcr-1, inx-1, jac-1, jip-1, jmjd-3.1, jnk-1, jph-1, K05F1.6, K09F5.6, K10C3.4, klc-2, lad-2, ldb-1, let-526, lgc-39, lin-14, lin-59, lst-6, M02E1.1, M03C11.1, madd-2, magi-1, mapk-15, marc-5, max-1,
mfsd-6, mgl-3, mig-38, mig-39, miz-1, mpz-1, ncx-4, nhl-2, nhl-3, nhr-1, nlr-1, nrsn-1, nrx-1, olrn-1, pac-1, pde-1, pde-3, pis-1, pitp-1, pkc-1, plc-1, plx-1, plx-2, ptl-1, ptp-1,
ptp-3, qui-1, R04E5.8, rbc-1, rbf-1, rgs-1, rgs-6, rig-1, rimb-1, rpm-1, sad-1, sax-7, sipa-1, slo-1, sma-9, snx-27, spc-1, sul-2, sulp-1, sup-37, syd-1, syg-1, T04C9.1, T28B11.1, T28D6.4,
T28D6.5, tag-180, tax-6, tbc-8, ten-1, toca-1, toe-4, tol-1, tpa-1, trk-1, trp-2, twk-2, ubc-17, unc-1, unc-10, unc-103, unc-108, unc-11, unc-13, unc-14, unc-16, unc-18, unc-2, unc-26, unc-33,
unc-34, unc-36, unc-41, unc-44, unc-53, unc-7, unc-70, unc-79, unc-80, unc-9, vab-1, W03G11.4, wdfy-3, Y39G10AR.11, Y43F8C.3, Y50D7A.8, Y54G2A.26, Y64G10A.7, Y73F8A.5, Y97E10AR.1, zag-1, zfh-2, zfp-1, ZK287.1, zoo-1
